nuclear pore
Homo sapiens, Gene Ontology annotations

A protein complex providing a discrete opening in the nuclear envelope of a eukaryotic cell, where the inner and outer nuclear membranes are joined.

Identifier: GO:0005643
Synonyms: NPC; nuclear pore complex; nucleopore
Parent terms: is a nuclear protein-containing complex; part of nuclear envelope
Child terms with annotated genes: nuclear pore outer ring (10); nuclear pore inner ring (3); nuclear pore central transport channel (6); nuclear pore cytoplasmic filaments (3); nuclear pore nuclear basket (13); nuclear pore transmembrane ring (1); cytoplasmic side of nuclear pore (1)
Aspect: cellular component
Evidence codes: IBA biological aspect of ancestor; IDA direct assay; IEA electronic annotation; NAS non-traceable author statement; TAS traceable author statement

Genes annotated directly (68):
- IPO5 (importin 5): part of, TAS PMID:9271386
- BICD2 (BICD cargo adaptor 2): part of, IDA PMID:20386726; IEA
- SEC13 (SEC13 homolog, nuclear pore and COPII component): part of, NAS PMID:24315095; IEA
- NUP50 (nucleoporin 50): part of, TAS PMID:10449902; NAS PMID:24315095; IEA; IBA
- NUP205 (nucleoporin 205): part of, IDA PMID:12802065; IDA PMID:15229283; NAS PMID:24315095; NAS PMID:9348540; 1 more
- NUP85 (nucleoporin 85): part of, NAS PMID:24315095; IEA
- AHCTF1 (AT-hook containing transcription factor 1): colocalizes with, IDA PMID:17098863 | part of, NAS PMID:24315095; IEA
- CHMP4B (charged multivesicular body protein 4B): part of, IDA PMID:26040713; IEA
- CHMP2A (charged multivesicular body protein 2A): part of, IDA PMID:26040713; IEA
- NUP37 (nucleoporin 37): part of, NAS PMID:24315095; IEA
- CHMP4A (charged multivesicular body protein 4A): part of, IDA PMID:26040713; IEA
- KPNB1 (karyopherin subunit beta 1): part of, TAS PMID:7627554
- CHMP1B (charged multivesicular body protein 1B): part of, IDA PMID:26040713; IEA
- VPS4A (vacuolar protein sorting 4 homolog A): part of, NAS PMID:16505166
- NUP88 (nucleoporin 88): part of, IDA PMID:23777819; NAS PMID:24315095; IDA PMID:30543681; TAS PMID:9049309; 2 more
- UBE2I (ubiquitin conjugating enzyme E2 I): part of, NAS PMID:27160050
- POM121B (POM121 transmembrane nucleoporin B (pseudogene)): part of, IBA; IEA
- NUP155 (nucleoporin 155): part of, NAS PMID:24315095; IEA
- POM121C (POM121 transmembrane nucleoporin C): part of, IBA; IEA
- CHMP5 (charged multivesicular body protein 5): part of, IDA PMID:26040713; IEA
- SENP2 (SUMO specific peptidase 2): part of, IDA PMID:12192048; IEA
- RANBP2 (RAN binding protein 2): part of, IDA PMID:17098863; IDA PMID:20386726; NAS PMID:24315095; NAS PMID:27160050; 2 more
- SNUPN (snurportin 1): part of, TAS PMID:9670026; IEA
- NUP54 (nucleoporin 54): part of, NAS PMID:24315095; IEA
- AAAS (aladin WD repeat nucleoporin): part of, IDA PMID:12730363; NAS PMID:24315095; IBA; IEA
- CHMP6 (charged multivesicular body protein 6): part of, IDA PMID:26040713; IEA
- KPNA3 (karyopherin subunit alpha 3): part of, TAS PMID:9154134
- RGPD8 (RANBP2 like and GRIP domain containing 8): part of, NAS PMID:9480752; IBA
- IPO7 (importin 7): part of, TAS PMID:9214382
- XPOT (exportin for tRNA): colocalizes with, IDA PMID:9660920
- CHMP4C (charged multivesicular body protein 4C): part of, IDA PMID:26040713; IEA
- CHMP7 (charged multivesicular body protein 7): part of, IDA PMID:26040713; IEA
- NUP98 (nucleoporin 98 and 96 precursor): part of, NAS PMID:10087256; IDA PMID:12802065; IDA PMID:15229283; NAS PMID:24315095; 2 more
- NUP35 (nucleoporin 35): part of, NAS PMID:24315095; IEA
- CHMP2B (charged multivesicular body protein 2B): part of, IDA PMID:26040713; IEA
- NUP160 (nucleoporin 160): part of, IDA PMID:11564755; IDA PMID:11684705; IDA PMID:17098863; NAS PMID:24315095; 2 more
- NXT1 (nuclear transport factor 2 like export factor 1): part of, TAS PMID:10567585; IEA
- EIF5A (eukaryotic translation initiation factor 5A): part of, IDA PMID:10381392
- MX2 (MX dynamin like GTPase 2): part of, IDA PMID:15184662; IEA
- NUP133 (nucleoporin 133): part of, IDA PMID:11564755; IDA PMID:11684705; IDA PMID:17098863; NAS PMID:24315095; 1 more
- POM121 (POM121 transmembrane nucleoporin): part of, NAS PMID:24315095; IBA; IEA
- KPNA1 (karyopherin subunit alpha 1): part of, TAS PMID:8052633
- NUP93 (nucleoporin 93): part of, IDA PMID:12802065; IDA PMID:15229283; NAS PMID:24315095; IEA; 1 more
- RANGAP1 (Ran GTPase activating protein 1): part of, NAS PMID:27160050; TAS PMID:8978815
- RAN (RAN, member RAS oncogene family): part of, NAS PMID:8421051; IBA
- NUP153 (nucleoporin 153): part of, IDA PMID:12802065; IDA PMID:15229283; NAS PMID:24315095; IBA; 1 more
- XPO7 (exportin 7): part of, IDA PMID:11024021; IBA
- GLE1 (GLE1 RNA export mediator): part of, NAS PMID:24315095; TAS PMID:9618489; IEA
- CHMP3 (charged multivesicular body protein 3): part of, IDA PMID:26040713; IEA
- NDC1 (NDC1 transmembrane nucleoporin): part of, IDA PMID:16600873; NAS PMID:24315095; IEA
- TNKS (tankyrase): part of, TAS PMID:11454873; IEA
- AGFG1 (ArfGAP with FG repeats 1): part of, TAS PMID:7637788
- NUP107 (nucleoporin 107): part of, IDA PMID:11564755; IDA PMID:11684705; IDA PMID:12802065; IDA PMID:15229283; 3 more
- RAE1 (ribonucleic acid export 1): part of, TAS PMID:10209021; NAS PMID:24315095; IDA PMID:9256445; IBA
- NUP42 (nucleoporin 42): part of, NAS PMID:24315095; IEA
- NUP210 (nucleoporin 210): part of, NAS PMID:24315095; IBA; IEA
- NUP43 (nucleoporin 43): part of, NAS PMID:24315095; IEA
- NUP58 (nucleoporin 58): part of, NAS PMID:24315095; IEA; IBA
- RANBP17 (RAN binding protein 17): part of, NAS PMID:11024021; IBA; IEA
- NUP214 (nucleoporin 214): part of, NAS PMID:24315095; IBA; IEA
- CHMP1A (charged multivesicular body protein 1A): part of, IDA PMID:26040713; IEA
- TPR (translocated promoter region, nuclear basket protein): part of, IDA PMID:11514627; IDA PMID:12802065; NAS PMID:24315095; IDA PMID:9828100; 3 more
- DDX19B (DEAD-box helicase 19B): part of, TAS PMID:10428971
- VPS4B (vacuolar protein sorting 4 homolog B): part of, NAS PMID:16505166
- SUMO1 (small ubiquitin like modifier 1): part of, TAS PMID:9019411
- NUP188 (nucleoporin 188): part of, NAS PMID:24315095; IEA
- SEH1L (SEH1 like nucleoporin): part of, NAS PMID:24315095; IEA
- NUP62 (nucleoporin 62): part of, IDA PMID:1915414; TAS PMID:1915414; IDA PMID:23777819; NAS PMID:24315095; 1 more

Genes annotated directly: part of, IBA (12):
- RGPD5 (RANBP2 like and GRIP domain containing 5)
- RGPD2 (RANBP2 like and GRIP domain containing 2)
- RANBP3 (RAN binding protein 3)
- POM121L2 (POM121 transmembrane nucleoporin like 2)
- RGPD1 (RANBP2 like and GRIP domain containing 1)
- NUP210L (nucleoporin 210 like)
- RGPD4 (RANBP2 like and GRIP domain containing 4)
- RANBP3L (RAN binding protein 3 like)
- RGPD3 (RANBP2 like and GRIP domain containing 3)
- XPO4 (exportin 4)
- RANBP1 (RAN binding protein 1)
- NPAP1 (nuclear pore associated protein 1)

Genes annotated directly: part of, IEA (13):
- CETN2 (centrin 2)
- CETN3 (centrin 3)
- CHMP4BP1 (charged multivesicular body protein 4B pseudogene 1)
- ENY2 (ENY2 transcription and export complex 2 subunit)
- MCM3AP (minichromosome maintenance complex component 3 associated protein)
- MVP (major vault protein)
- NPIPA1 (nuclear pore complex interacting protein family member A1)
- NUP62CL (nucleoporin 62 C-terminal like)
- NUTF2 (nuclear transport factor 2)
- NXF1 (nuclear RNA export factor 1)
- PARP11 (poly(ADP-ribose) polymerase family member 11)
- PCID2 (PCI domain containing 2)
- XPC (XPC complex subunit, DNA damage recognition and repair factor)

Further genes annotated to more specific terms (4):
MAD1L1, MAD2L1, NXT2, ZC3HC1
